# Mullerian aplasia and hyperandrogenism

Organism: Xenopus tropicalis
Source: Alliance of Genome Resources disease annotations
Evidence codes: IEA electronic annotation

A disorder of sexual development characterized by primary amenorrhea, an underdeveloped or absent uterus, and clinical hyperandrogenism that has material basis in heterozygous mutation in the WNT4 gene on chromosome 1p36.12.

Associated genes (1):
- wnt4 (Wnt family member 4): implicated via orthology, IEA based on WNT4 (Hsa)

Identifier: DOID:0111526
Synonyms: Mullerian duct failure and hyperandrogenism; WNT4 deficiency
Parent terms: is a autosomal dominant disease; is a hyperandrogenism; is a disorder of sexual development
